Phenotype: decreased small RNA degradation
Species: Schizosaccharomyces pombe
Database: PomBase single-locus phenotype annotations
Description: A cellular process phenotype observed in the vegetative growth phase of the life cycle in which the occurrence of an RNA catabolic process that specifically degrades small RNA molecules is decreased.
Identifier: FYPO:0006073
Synonyms: decreased degradation of sRNA; decreased small regulatory RNA 3' degradation; decreased small RNA catabolic process; decreased small RNA catabolism; decreased small RNA degradation during vegetative growth; decreased sRNA 3' degradation
Parent terms: is a decreased RNA catabolic process during vegetative growth

Genes whose perturbation gives this phenotype (2):
- cid16 (poly(A) polymerase Cid16): cid16delta (deletion, transcript expression level) PMID:28541282
- cid14 (TRAMP complex poly(A) polymerase subunit Cid14): cid14delta (deletion, transcript expression level) PMID:28541282
